Organism: Homo sapiens
Source: Harmonizome dataset CTD Gene-Disease Associations
Set type: disease
Association: gene-disease associations by manual literature curation
Measurement: association by literature curation

Genes (242):
KNG1, ACE, TNF, IL6, REN, CCL2, AGT, IL1B, ICAM1, CXCL8, IFNG, VCAM1, FOS, CASP3, IL10, TGFB1, EDN1, MAPK1, MPO, MAPK3, BAX, BCL2, FAS, VEGFA, CAT,
IL4, NOS2, RELA, IL1A, CASP8, NOS3, SLC22A2, CASP9, NFKB1, HMOX1, NFKBIA, NPPA, MMP2, JUN, CYP3A4, SOD2, TP53, CCL3, DDIT3, PTGS2, CCL5, MMP9, IL13, CXCL2, NPPB,
MYC, FASLG, DUSP1, TIMP1, CYBB, CSF2, MAPK14, GSR, MAPK8, IL5, TLR4, SERPINE1, ALB, SLC15A1, IL2, CXCL1, AKT1, TRPA1, GSTP1, ACTA2, BID, AGTR1, CYBA, COL1A1, CALCA,
MYH7, CRP, CYCS, OPRM1, CREB1, NCF1, SOD1, SPP1, CDKN1A, CASP7, SELP, GFAP, NFE2L2, ADRB2, CYP2D6, IL12B, ATF3, FN1, BAG3, CCN2, CYP2C9, EGR1, COL3A1, OPRK1, FGF2,
MCL1, LEP, NOX4, CCL11, CD44, TAC1, CXCL10, MUC5AC, CYP1A1, NFKBIZ, SELL, NQO1, CCR5, PRKCB, ADM, GPX1, CYP3A5, CTNNB1, CCND1, PPARA, PTGIS, CXCL5, ADIPOQ, S100A4, GADD45A,
IL2RA, ATF4, TH, HSPA1A, TNFSF10, BDKRB1, HSPA5, CCNE1, FOSL1, MAPK9, PPARG, TNFRSF10B, CASP4, PRL, PLAU, GSTM1, AGTR2, ABCC4, PCNA, EDNRA, TRPV1, OPRD1, CCL4, STAT3, BCL2L1,
UGT1A1, PDGFB, ATP2A2, CASP6, SLC15A2, ADRB1, RAC1, BDKRB2, PARP1, TXN, APOE, CD68, CCL19, PPP1R15A, EGFR, NPY, EDNRB, KCNH2, ALDH3A1, SELE, STAR, CDKN1B, MDM2, ACO2, NR3C1,
RAMP2, F3, SDAD1, IL12A, ATP1A1, CYP1A2, CAMK4, CYP1B1, KIF20B, CCR2, RB1, SLC5A1, CCL22, IL7, GCLM, TXNRD1, GCLC, DFFA, MMP14, SFTPB, SEMA4D, BDNF, HSPD1, AVP, RNASE3,
BIRC3, INS, MIF, S100A9, ABCB1, ATP1B2, PHLDA2, PF4, TNFRSF1A, CES2, YWHAE, AQP4, TBX21, GSK3B, PRKCE, PPP3CA, ATP5F1A, GAPDH, GPX2, GDF15, ATIC, CPN1, TGFA, STAT1, GJA1,
BIRC5, PRDX1, GAST, GAL, GRIA1, TIPARP, SRXN1, HERPUD1, UCP1, PPARGC1A, PTHLH, CHEK2, BAK1, COL4A1, CDH1, INHBE, HSPB1

Gene list: Cough
A sudden, audible expulsion of air from the lungs through a partially closed glottis, preceded by inhalation. (Human Phenotype Ontology, HP_0012735)
Link: http://ctdbase.org/detail.go?type=disease&acc=MESH:D003371
